# Angiogenic Switch

Organism: Homo sapiens
Source: DisGeNET, all sources
Class: Neoplastic Process

Score 0.1 to 0.3 (1):
VEGFA

Score below 0.1, mostly text-mined (95):
THBS1, HIF1A, CRISP2, SPZ1, PRSS55, GRK2, ANGPT2, EGR1, F2R, FGF2, MMP9, TP53, VEGFC, NR1I2, SEMA3A, SLC52A2, PWAR1, ADM, ADRA1A, ADRA2B, ADRB2, APLNR, ANGPT1, BRAF, BRS3,
VPS51, CDKN2A, CEBPB, CRK, MAPK14, CSF3R, EDNRA, ELAVL1, EPAS1, EPO, EPOR, ERBB2, F2RL1, FGF13, VEGFD, FLT1, GPR42, HMOX1, HOXB7, HOXB9, IGFBP4, KDR, LGALS3, MMP17, MYD88,
SERPINE1, PGK1, PIK3CA, PIK3CB, PIK3CD, PIK3CG, MAPK1, PTGS2, RAG1, S100A13, CXCL12, SOD2, SSTR4, STAT3, STK11, THBS2, UQCRFS1, VEGFB, WNT7B, ZFP36, CXCR4, AIMP2, RGS5, BHLHE40, RIPK1,
LPAR2, GRAP2, GAB2, NAMPT, AHSA1, CXCR6, RALBP1, RNF19A, POLDIP2, NOX1, DKK3, SETD2, ANGPTL4, HDAC7, SLC52A1, ACKR3, COL18A1, TSPAN33, MIR132, MIR17

UMLS: C1510885
